# oxidoreductase activity, acting on paired donors, with incorporation or reduction of molecular oxygen, reduced ascorbate as one donor, and incorporation of one atom of oxygen

Organism: Xenopus tropicalis
Source: Gene Ontology annotations
Aspect: molecular function
Evidence codes: IBA biological aspect of ancestor; IEA electronic annotation

Catalysis of an oxidation-reduction (redox) reaction in which hydrogen or electrons are transferred from reduced ascorbate and one other donor, and one atom of oxygen is incorporated into one donor.

Genes annotated directly (2):
- LOC105945848: enables, IBA
- moxd1 (monooxygenase, DBH-like 1): enables, IEA; IBA

Genes annotated directly: enables, IEA (4):
dbh, moxd2, mtus2, pam

Identifier: GO:0016715
Parent terms: is a monooxygenase activity; is a oxidoreductase activity, acting on paired donors, with incorporation or reduction of molecular oxygen
Child terms with annotated genes: dopamine beta-monooxygenase activity (3); peptidylglycine monooxygenase activity (1)
